# mesenchyme development

Organism: Homo sapiens
Source: Harmonizome dataset GO Biological Process Annotations 2015
Set type: biological process

The process whose specific outcome is the progression of a mesenchymal tissue over time, from its formation to the mature structure. A mesenchymal tissue is made up of loosely packed stellate cells. (Gene Ontology, GO_0060485)

Genes (51):
AMH BASP1 BMP2 BMP4 BMP7 BMPR1A BNC2 CRELD1 CTNNB1 DLL3 DPPA2 DPPA4 EPB41L5 ERBB3 FGF9 FGFR1 FGFR2 FOXD1 FOXF1 GATA4 HAND1 HOXA5 MEOX1 MESP1 NEDD4
NKX2-5 NUP133 OSR1 PAX1 PAX2 PDGFRB PKD2 PTK7 SCX SFRP2 SHH SIX1 SIX4 TBX5 TCF15 TEAD2 THBS1 TSPY2 TSPY4 TSPY8 WNT11 WNT7B WT1 YAP1 ZFP36L1
ZFPM2

Link: http://amigo.geneontology.org/amigo/term/GO:0060485
